Term: mitochondrial DNA depletion syndrome 4B
Species: Homo sapiens
Database: DISEASES (Jensen lab), knowledge channel; confidence from 1 to 5
Description: A mitochondrial DNA depletion syndrome that is characterized by chronic gastrointestinal dysmotility and pseudoobstruction, cachexia, progressive external ophthalmoplegia, axonal sensory ataxic neuropathy, and muscle weakness, and has material basis in autosomal recessive inheritance of compound heterozygous mutation in the mitochondrial DNA polymerase gamma gene (POLG) on chromosome 15q26.
Identifier: DOID:0080123
Synonyms: mitochondrial DNA depletion syndrome 4B (MNGIE type); mitochondrial neurogastrointestinal encephalopathy syndrome, POLG-related; MNGIE, POLG-related; MTDPS4B
Parent terms: is a autosomal recessive disease; is a Mitochondrial DNA Depletion Syndrome, MNGIE Type

Genes annotated directly (3):
- RRM2B (ribonucleotide reductase regulatory TP53 inducible subunit M2B): confidence 5, MedlinePlus
- POLG (DNA polymerase gamma, catalytic subunit): confidence 5, MedlinePlus
- TYMP (thymidine phosphorylase): confidence 5, MedlinePlus
